PIP2(20:3(8Z,11Z,14Z)/18:1(9Z))
Homo sapiens, Harmonizome dataset HMDB Metabolites of Enzymes

Link: http://www.hmdb.ca/metabolites/HMDB10130
Set type: metabolite
Association: protein-metabolite associations by manual literature curation
Measurement: association by literature curation

Genes (80):
- ACAP1 (ArfGAP with coiled-coil, ankyrin repeat and PH domains 1)
- ASAP1 (ArfGAP with SH3 domain, ankyrin repeat and PH domain 1)
- ATP10A (ATPase phospholipid transporting 10A (putative))
- ATP10B (ATPase phospholipid transporting 10B (putative))
- ATP10D (ATPase phospholipid transporting 10D (putative))
- ATP11A (ATPase phospholipid transporting 11A)
- ATP11B (ATPase phospholipid transporting 11B (putative))
- ATP11C (ATPase phospholipid transporting 11C (ATP11C blood group))
- ATP8A1 (ATPase phospholipid transporting 8A1)
- ATP8A2 (ATPase phospholipid transporting 8A2)
- ATP8B1 (ATPase phospholipid transporting 8B1)
- ATP8B2 (ATPase phospholipid transporting 8B2)
- ATP8B3 (ATPase phospholipid transporting 8B3)
- ATP8B4 (ATPase phospholipid transporting 8B4 (putative))
- ATP9A (ATPase phospholipid transporting 9A)
- CAVIN2 (caveolae associated protein 2)
- INPP5D (inositol polyphosphate-5-phosphatase D)
- INPPL1 (inositol polyphosphate phosphatase like 1)
- PIGA (phosphatidylinositol glycan anchor biosynthesis class A)
- PIGB (phosphatidylinositol glycan anchor biosynthesis class B)
- PIGC (phosphatidylinositol glycan anchor biosynthesis class C)
- PIGF (phosphatidylinositol glycan anchor biosynthesis class F)
- PIGG (phosphatidylinositol glycan anchor biosynthesis class G (EMM blood group))
- PIGH (phosphatidylinositol glycan anchor biosynthesis class H)
- PIGL (phosphatidylinositol glycan anchor biosynthesis class L)
- PIGM (phosphatidylinositol glycan anchor biosynthesis class M)
- PIGN (phosphatidylinositol glycan anchor biosynthesis class N)
- PIGO (phosphatidylinositol glycan anchor biosynthesis class O)
- PIGQ (phosphatidylinositol glycan anchor biosynthesis class Q)
- PIGS (phosphatidylinositol glycan anchor biosynthesis class S)
- PIGT (phosphatidylinositol glycan anchor biosynthesis class T)
- PIGU (phosphatidylinositol glycan anchor biosynthesis class U)
- PIGV (phosphatidylinositol glycan anchor biosynthesis class V)
- PIGW (phosphatidylinositol glycan anchor biosynthesis class W)
- PIGX (phosphatidylinositol glycan anchor biosynthesis class X)
- PIGY (phosphatidylinositol glycan anchor biosynthesis class Y)
- PIGZ (phosphatidylinositol glycan anchor biosynthesis class Z (Gwada blood group))
- PIK3C3 (phosphatidylinositol 3-kinase catalytic subunit type 3)
- PIK3CA (phosphatidylinositol-4,5-bisphosphate 3-kinase catalytic subunit alpha)
- PIK3CB (phosphatidylinositol-4,5-bisphosphate 3-kinase catalytic subunit beta)
- PIK3CD (phosphatidylinositol-4,5-bisphosphate 3-kinase catalytic subunit delta)
- PIK3CG (phosphatidylinositol-4,5-bisphosphate 3-kinase catalytic subunit gamma)
- PIP4P1 (phosphatidylinositol-4,5-bisphosphate 4-phosphatase 1)
- PIP4P2 (phosphatidylinositol-4,5-bisphosphate 4-phosphatase 2)
- PISD (phosphatidylserine decarboxylase)
- PITPNA (phosphatidylinositol transfer protein alpha)
- PITPNB (phosphatidylinositol transfer protein beta)
- PITPNC1 (phosphatidylinositol transfer protein cytoplasmic 1)
- PITPNM1 (phosphatidylinositol transfer protein membrane associated 1)
- PITPNM2 (phosphatidylinositol transfer protein membrane associated 2)
- PITPNM3 (PITPNM family member 3)
- PLA1A (phospholipase A1 member A)
- PLCB1 (phospholipase C beta 1)
- PLCB2 (phospholipase C beta 2)
- PLCB3 (phospholipase C beta 3)
- PLCB4 (phospholipase C beta 4)
- PLCD1 (phospholipase C delta 1)
- PLCD3 (phospholipase C delta 3)
- PLCD4 (phospholipase C delta 4)
- PLCE1 (phospholipase C epsilon 1)
- PLCG1 (phospholipase C gamma 1)
- PLCG2 (phospholipase C gamma 2)
- PLCH1 (phospholipase C eta 1)
- PLCH2 (phospholipase C eta 2)
- PLCXD1 (phosphatidylinositol specific phospholipase C X domain containing 1)
- PLCXD2 (phosphatidylinositol specific phospholipase C X domain containing 2)
- PLCXD3 (phosphatidylinositol specific phospholipase C X domain containing 3)
- PLCZ1 (phospholipase C zeta 1)
- PLEKHA8 (pleckstrin homology domain containing A8)
- PLSCR1 (phospholipid scramblase 1)
- PLSCR2 (phospholipid scramblase 2)
- PLSCR3 (phospholipid scramblase 3)
- PLSCR4 (phospholipid scramblase 4)
- PLSCR5 (phospholipid scramblase family member 5)
- PLTP (phospholipid transfer protein)
- PREX1 (phosphatidylinositol-3,4,5-trisphosphate dependent Rac exchange factor 1)
- PTDSS1 (phosphatidylserine synthase 1)
- PTDSS2 (phosphatidylserine synthase 2)
- PTEN (phosphatase and tensin homolog)
- TPTE2 (transmembrane phosphoinositide 3-phosphatase and tensin homolog 2)
